# LINC00393

Organism: Homo sapiens
Source: Enrichr library lncHUB lncRNA Co-Expression
Set type: genes whose expression correlates most with the named gene across public RNA-seq samples
Resource: https://amp.pharm.mssm.edu/lnchub/

Genes (100):
TENT4A, PSMG3, SPINK6, MED10, MRPL36, BRIX1, SLC7A5, IRX2, OSBP2, MELK, KIR2DP1, KIR3DP1, BDNF, HS6ST1, ADARB1, SLC3A2, ETAA1, RBL1, FCAR, BASP1, CEP72, FANCA, TGFBI, ADGRG3, ADAM8,
CCT5, WRAP73, GALNT2, COX6B2, TNFSF11, C2CD4D, KIR2DL3, TRIP13, RGS2, USP43, POLE4, KIR3DL3, BORA, TK1, PPIC, MAGEA3, HROB, EFNA1, LY6K, MZT1, OSM, KIR3DL2, AHRR, NIP7, AVPI1,
KIR2DL1, MARCOL, TRMT6, SERINC2, GALNS, INHA, IRX2-DT, RNF182, OTULIN, IL11, CMIP, GARIN5B, MAGEA6, ZDHHC11, ARTN, CLPTM1L, SNAI1, SNAPC1, KRTCAP3, RAD1, TNFSF9, POLD1, MCF2, AUP1, BRD9,
TXNDC12, CFAP251, SLAMF9, MAFK, KIR3DL1, KIR2DL4, CT83, NCCRP1, MOCOS, NSUN2, NDUFS6, LPCAT1, B4GALT1, SPHK1, KIR2DS4, SLC16A3, DDOST, E2F4, PPM1G, SKP2, PDCD6, CCDC127, KRT81, SDHA, TMEM184A
